Gene list: PMC8346571-41467 2021 25105 MOESM6 ESM.xlsx-m6A up-Unnamed 3
Species: Homo sapiens
Database: Enrichr library Rummagene signatures
Study: PMC8346571
Set type: gene sets mined from supplementary tables of open-access papers
Resource: https://rummagene.com/

Labelled up (91):
- WDR25 (WD repeat domain 25)
- CYP2J2 (cytochrome P450 family 2 subfamily J member 2)
- MFAP3 (microfibril associated protein 3)
- RERG (RAS like estrogen regulated growth inhibitor)
- GPRC5A (G protein-coupled receptor class C group 5 member A)
- ERICH5 (glutamate rich 5)
- NAA16 (N-alpha-acetyltransferase 16, NatA auxiliary subunit)
- EDNRA (endothelin receptor type A)
- PGBD2 (piggyBac transposable element derived 2)
- NFATC1 (nuclear factor of activated T cells 1)
- EOMES (eomesodermin)
- ANK3 (ankyrin 3)
- SPATA31A6 (SPATA31 subfamily A member 6)
- NR4A1 (nuclear receptor subfamily 4 group A member 1)
- ZNF562 (zinc finger protein 562)
- SPATA31C2 (SPATA31 subfamily C member 2)
- GALNTL6 (polypeptide N-acetylgalactosaminyltransferase like 6)
- MAPK7 (mitogen-activated protein kinase 7)
- CPSF4 (cleavage and polyadenylation specific factor 4)
- RIMBP3 (RIMS binding protein 3)
- RXRG (retinoid X receptor gamma)
- GPR161 (G protein-coupled receptor 161)
- HSPA1B (heat shock protein family A (Hsp70) member 1B)
- ASTE1 (asteroid structure-specific endonuclease 1)
- SPATA31A7 (SPATA31 subfamily A member 7)
- SOCS2 (suppressor of cytokine signaling 2)
- PCDHGA11 (protocadherin gamma subfamily A, 11)
- TAF4 (TATA-box binding protein associated factor 4)
- BMPR2 (bone morphogenetic protein receptor type 2)
- SP8 (Sp8 transcription factor)
- AMER2 (APC membrane recruitment protein 2)
- ZNF266 (zinc finger protein 266)
- TRAM1L1 (translocation associated membrane protein 1 like 1)
- PPP2R5E (protein phosphatase 2 regulatory subunit B'epsilon)
- LYRM4 (LYR motif containing 4)
- SPATA31E1 (SPATA31 subfamily E member 1)
- KLF7 (KLF transcription factor 7)
- LSAMP (limbic system associated membrane protein)
- HSPA1A (heat shock protein family A (Hsp70) member 1A)
- SLC8A1 (solute carrier family 8 member A1)
- SHCBP1 (SHC binding and spindle associated 1)
- BBS12 (Bardet-Biedl syndrome 12)
- SPATA31A3 (SPATA31 subfamily A member 3)
- RARB (retinoic acid receptor beta)
- MRPS6 (mitochondrial ribosomal protein S6)
- ARHGAP12 (Rho GTPase activating protein 12)
- FZD9 (frizzled class receptor 9)
- DUSP1 (dual specificity phosphatase 1)
- DRC9 (dynein regulatory complex subunit 9)
- PDE4D (phosphodiesterase 4D)
- GALNT4 (polypeptide N-acetylgalactosaminyltransferase 4)
- SLC27A6 (solute carrier family 27 member 6)
- CFAP184 (cilia and flagella associated protein 184)
- GARRE1 (granule associated Rac and RHOG effector 1)
- ZFHX3 (zinc finger homeobox 3)
- DNAJB1 (DnaJ heat shock protein family (Hsp40) member B1)
- BAMBI (BMP and activin membrane bound inhibitor)
- GADD45B (growth arrest and DNA damage inducible beta)
- DACH2 (dachshund family transcription factor 2)
- RIMBP3B (RIMS binding protein 3B)
- ABTB2 (ankyrin repeat and BTB domain containing 2)
- SYN1 (synapsin I)
- LRRC47 (leucine rich repeat containing 47)
- BEND3 (BEN domain containing 3)
- SPATA31A5 (SPATA31 subfamily A member 5)
- TATDN3 (TatD DNase domain containing 3)
- SPATA31C1 (SPATA31 subfamily C member 1)
- RANBP10 (RAN binding protein 10)
- SHB (SH2 domain containing adaptor protein B)
- PGBD1 (piggyBac transposable element derived 1)
- FAM107B (family with sequence similarity 107 member B)
- POC1B-GALNT4 (POC1B-GALNT4 readthrough)
- TCHP (trichoplein keratin filament binding)
- DSE (dermatan sulfate epimerase)
- TMEM121B (transmembrane protein 121B)
- ENTREP2 (endosomal transmembrane epsin interactor 2)
- SPATA31A1 (SPATA31 subfamily A member 1)
- PRSS23 (serine protease 23)
- RIMBP3C (RIMS binding protein 3C)
- BLNK (B cell linker)
- AMIGO3 (adhesion molecule with Ig like domain 3)
- USP47 (ubiquitin specific peptidase 47)
- COL13A1 (collagen type XIII alpha 1 chain)
- OGFOD2 (2-oxoglutarate and iron dependent oxygenase domain containing 2)
- FGF2 (fibroblast growth factor 2)
- CPNE1 (copine 1)
- ATG12 (autophagy related 12)
- SLCO5A1 (solute carrier organic anion transporter family member 5A1)
- ZNF561 (zinc finger protein 561)
- USF2 (upstream transcription factor 2, c-fos interacting)
- ACADM (acyl-CoA dehydrogenase medium chain)
